# Dry eyes

Organism: Homo sapiens
Source: Enrichr library PheWeb 2019
Set type: genes mapped to variants associated with a trait
Resource: http://pheweb.sph.umich.edu/

Genes (27):
- BCAT1 (branched chain amino acid transaminase 1)
- NCAM2 (neural cell adhesion molecule 2)
- STX18 (syntaxin 18)
- NECTIN3 (nectin cell adhesion molecule 3)
- KRABD4 (KRAB domain containing 4)
- CRYBA4 (crystallin beta A4)
- LSAMP (limbic system associated membrane protein)
- RALYL (RALY RNA binding protein like)
- RYR2 (ryanodine receptor 2)
- OR51E2 (olfactory receptor family 51 subfamily E member 2)
- CDH9 (cadherin 9)
- TSN (translin)
- FREM2 (FRAS1 related extracellular matrix 2)
- TCF7L2 (transcription factor 7 like 2)
- PAQR3 (progestin and adipoQ receptor family member 3)
- COL5A1 (collagen type V alpha 1 chain)
- HS3ST3B1 (heparan sulfate-glucosamine 3-sulfotransferase 3B1)
- GRIA3 (glutamate ionotropic receptor AMPA type subunit 3)
- STK10 (serine/threonine kinase 10)
- CFAP46 (cilia and flagella associated protein 46)
- OGFRL1 (opioid growth factor receptor like 1)
- COX6A1P2 (COX6A1 pseudogene 2)
- NDUFAF6 (NADH:ubiquinone oxidoreductase complex assembly factor 6)
- MSX1 (msh homeobox 1)
- PRELID3B (PRELI domain containing 3B)
- MTRNR2L12 (MT-RNR2 like 12 (pseudogene))
- GLRA3 (glycine receptor alpha 3)
